negative regulation of macrophage differentiation (GO:0045650)
Homo sapiens, miEAA, GO Annotations mature

microRNAs (1):
- hsa-miR-486-3p
